Organism: Homo sapiens
Source: CellMarker 2.0
Tissue: Stomach
Condition: normal

Marker genes (2):
- POSTN (periostin): experiment (PMID 31615816)
- SMN1 (survival of motor neuron 1, telomeric): reported as SMA; experiment (PMID 31615816)

Cell type: Fibroblast, Stomach
Cell Ontology: CL:0000057
Papers: Tumor Immune Microenvironment and Chemosensitivity Signature for Predicting Response to Chemotherapy in Gastric Cancer. Cancer immunology research 2019 (PMID 31615816)
